Curated Gene Ontology annotations of one organism
Evidence codes: ISS sequence or structural similarity

glycerol metabolic process (biological process, GO:0006071)
- glpK (Glycerol kinase): involved in, ISS

glycerol kinase activity (molecular function, GO:0004370)
- glpK: enables, ISS

Organism: Methylorubrum populi BJ001
